autosomal recessive cerebral arteriopathy with subcortical infarcts and leukoencephalopathy 1
Homo sapiens, Rat Genome Database disease ontology annotations

A CADASIL characterized by the onset of neurologic symptoms in infancy or early childhood that has material basis in homozygous or compound heterozygous mutations in the NOTCH3 gene on chromosome 19p13.

Identifier: DOID:0061227
Synonyms: CARASIL1
Parent terms: is a autosomal recessive disease; is a CADASIL; is a cerebral infarction; is a Leukoencephalopathies
Evidence codes: IAGP association of genotype and phenotype

Genes annotated directly (1):
- NOTCH3 (notch receptor 3): IAGP from ClinVar; IAGP from OMIM; IAGP from ClinVar PMID:20301673; 1 more
